Organism: Homo sapiens
Source: DisGeNET, all sources
Class: Mental or Behavioral Dysfunction

Score 0.3 or more (2):
GRN, TARDBP

Score below 0.1, mostly text-mined (49):
- APOE (apolipoprotein E)
- C9orf72 (C9orf72-SMCR8 complex subunit)
- CSF2 (colony stimulating factor 2)
- LAMC2 (laminin subunit gamma 2)
- MAPT (microtubule associated protein tau)
- NEFL (neurofilament light chain)
- SMUG1 (single-strand-selective monofunctional uracil-DNA glycosylase 1)
- ACHE (acetylcholinesterase (Yt blood group))
- IGFALS (insulin like growth factor binding protein acid labile subunit)
- PRNP (prion protein (Kanno blood group))
- SOD1 (superoxide dismutase 1)
- ECD (ecdysoneless cell cycle regulator)
- ABAT (4-aminobutyrate aminotransferase)
- ALOX5 (arachidonate 5-lipoxygenase)
- APOC1 (apolipoprotein C1)
- BDNF (brain derived neurotrophic factor)
- CAT (catalase)
- CHI3L1 (chitinase 3 like 1)
- CUX1 (cut like homeobox 1)
- GBA1 (glucosylceramidase beta 1)
- HCLS1 (hematopoietic cell-specific Lyn substrate 1)
- IL2RB (interleukin 2 receptor subunit beta)
- MSMB (microseminoprotein beta)
- PPA1 (inorganic pyrophosphatase 1)
- PSPN (persephin)
- PSEN1 (presenilin 1)
- PSPH (phosphoserine phosphatase)
- PTEN (phosphatase and tensin homolog)
- PTPN4 (protein tyrosine phosphatase non-receptor type 4)
- REG1A (regenerating family member 1 alpha)
- STXBP3 (syntaxin binding protein 3)
- TCF4 (transcription factor 4)
- TCF3 (transcription factor 3)
- TNFRSF1B (TNF receptor superfamily member 1B)
- TP53 (tumor protein p53)
- VCP (valosin containing protein)
- KHSRP (KH-type splicing regulatory protein)
- TNFRSF10B (TNF receptor superfamily member 10b)
- RIDA (reactive intermediate imine deaminase A)
- TOMM40 (translocase of outer mitochondrial membrane 40)
- PSIP1 (PC4 and SRSF1 interacting protein 1)
- SIGLEC7 (sialic acid binding Ig like lectin 7)
- BBC3 (BCL2 binding component 3)
- TREM2 (triggering receptor expressed on myeloid cells 2)
- IL33 (interleukin 33)
- FOXP2 (forkhead box P2)
- LRRK2 (leucine rich repeat kinase 2)
- BPIFA2 (BPI fold containing family A member 2)
- ARHGAP31 (Rho GTPase activating protein 31)

Disease: Primary Progressive Aphasia (disorder)
UMLS: C0282513
